Organism: Homo sapiens
Source: Rat Genome Database disease ontology annotations
Evidence codes: IAGP association of genotype and phenotype

Genes annotated directly (1):
- GJA5 (gap junction protein alpha 5): IAGP from ClinVar; IAGP from OMIM; IAGP from ClinVar PMID:16790700; 7 more

Disease: familial atrial fibrillation 11
A familial atrial fibrillation that has material basis in heterozygous mutation in the GJA5 gene on chromosome 1q21.2.
Identifier: DOID:0061379
Synonyms: ATFB11
Parent terms: is a familial atrial fibrillation; is a autosomal dominant disease
